# Brahma complex

Organism: Homo sapiens
Source: Enrichr library Jensen COMPARTMENTS
Set type: proteins located in a subcellular compartment
Resource: http://compartments.jensenlab.org/

Genes (139):
- ACTL6A (actin like 6A)
- ACTL6B (actin like 6B)
- AGBL4 (AGBL carboxypeptidase 4)
- ANKRD49 (ankyrin repeat domain 49)
- APOB (apolipoprotein B)
- AR (androgen receptor)
- ARID1A (AT-rich interaction domain 1A)
- ARID1B (AT-rich interaction domain 1B)
- ARID2 (AT-rich interaction domain 2)
- ATRX (ATRX chromatin remodeler)
- BANF1 (barrier to autointegration nuclear assembly factor 1)
- BRAF (B-Raf proto-oncogene, serine/threonine kinase)
- BRD1 (bromodomain containing 1)
- BRD7 (bromodomain containing 7)
- BTAF1 (B-TFIID TATA-box binding protein associated factor 1)
- CBX3 (chromobox 3)
- CCND3 (cyclin D3)
- CD44 (CD44 molecule (IN blood group))
- CD8A (CD8 subunit alpha)
- CDK4 (cyclin dependent kinase 4)
- CDX1 (caudal type homeobox 1)
- CDX4 (caudal type homeobox 4)
- CEBPA (CCAAT enhancer binding protein alpha)
- CEBPB (CCAAT enhancer binding protein beta)
- CFH (complement factor H)
- CHD3 (chromodomain helicase DNA binding protein 3)
- CHD4 (chromodomain helicase DNA binding protein 4)
- CHD8 (chromodomain helicase DNA binding protein 8)
- CIITA (class II major histocompatibility complex transactivator)
- CNR2 (cannabinoid receptor 2)
- CRABP1 (cellular retinoic acid binding protein 1)
- CSF3 (colony stimulating factor 3)
- CYP3A7 (cytochrome P450 family 3 subfamily A member 7)
- CYP7A1 (cytochrome P450 family 7 subfamily A member 1)
- CYP8B1 (cytochrome P450 family 8 subfamily B member 1)
- DPF1 (double PHD fingers 1)
- DPF2 (double PHD fingers 2)
- DPF3 (double PHD fingers 3)
- EGFR (epidermal growth factor receptor)
- EHMT2 (euchromatic histone lysine methyltransferase 2)
- EMB (embigin)
- EP300 (EP300 lysine acetyltransferase)
- ERCC6L (ERCC excision repair 6 like DNA helicase)
- FANCB (FA complementation group B)
- FCGR3A (Fc gamma receptor IIIa)
- FCGR3B (Fc gamma receptor IIIb)
- FKBP4 (FKBP prolyl isomerase 4)
- FKBP5 (FKBP prolyl isomerase 5)
- GBP1 (guanylate binding protein 1)
- GMNN (geminin DNA replication inhibitor)
- GNL3L (G protein nucleolar 3 like)
- GRHL2 (grainyhead like transcription factor 2)
- H2BC11 (H2B clustered histone 11)
- HDAC1 (histone deacetylase 1)
- HDAC2 (histone deacetylase 2)
- HDAC9 (histone deacetylase 9)
- HIC1 (HIC ZBTB transcriptional repressor 1)
- HIC2 (HIC ZBTB transcriptional repressor 2)
- HSA-MIR-10A-5P
- HSA-MIR-10B-5P
- HSA-MIR-124-3P
- HSA-MIR-199A-3P
- HSA-MIR-199A-5P
- HSA-MIR-222-3P
- HSA-MIR-9-3P
- HSA-MIR-9-5P
- HSPA4 (heat shock protein family A (Hsp70) member 4)
- IFNA1 (interferon alpha 1)
- IL2 (interleukin 2)
- KAT2B (lysine acetyltransferase 2B)
- KDM4C (lysine demethylase 4C)
- KDM5A (lysine demethylase 5A)
- KDM6A (lysine demethylase 6A)
- KDM6B (lysine demethylase 6B)
- KHDRBS1 (KH RNA binding domain containing, signal transduction associated 1)
- KLF4 (KLF transcription factor 4)
- KMT2E (lysine methyltransferase 2E (inactive))
- LDB2 (LIM domain binding 2)
- MAPK13 (mitogen-activated protein kinase 13)
- MECP2 (methyl-CpG binding protein 2)
- MEF2D (myocyte enhancer factor 2D)
- MITF (melanocyte inducing transcription factor)
- MRTFA (myocardin related transcription factor A)
- NCAM1 (neural cell adhesion molecule 1)
- NEUROD2 (neuronal differentiation 2)
- NID2 (nidogen 2)
- NOTUM (notum, palmitoleoyl-protein carboxylesterase)
- NR0B2 (nuclear receptor subfamily 0 group B member 2)
- NR3C1 (nuclear receptor subfamily 3 group C member 1)
- NUDT16 (nudix hydrolase 16)
- PBRM1 (polybromo 1)
- PDLIM4 (PDZ and LIM domain 4)
- PHB1 (prohibitin 1)
- PHF10 (PHD finger protein 10)
- POU4F2 (POU class 4 homeobox 2)
- PRKAA2 (protein kinase AMP-activated catalytic subunit alpha 2)
- PROC (protein C, inactivator of coagulation factors Va and VIIIa)
- PRSS27 (serine protease 27)
- PTCH1 (patched 1)
- PTK6 (protein tyrosine kinase 6)
- RB1 (RB transcriptional corepressor 1)
- RBL1 (RB transcriptional corepressor like 1)
- RFXAP (regulatory factor X associated protein)
- RIC8B (RIC8 guanine nucleotide exchange factor B)
- RUVBL2 (RuvB like AAA ATPase 2)
- SCAI (suppressor of cancer cell invasion)
- SEPTIN3 (septin 3)
- SERTAD1 (SERTA domain containing 1)
- SERTAD2 (SERTA domain containing 2)
- SERTAD3 (SERTA domain containing 3)
- SHOX (SHOX homeobox)
- SMARCA1 (SNF2 related chromatin remodeling ATPase 1)
- SMARCA2 (SWI/SNF related BAF chromatin remodeling complex subunit ATPase 2)
- SMARCA4 (SWI/SNF related BAF chromatin remodeling complex subunit ATPase 4)
- SMARCA5 (SNF2 related chromatin remodeling ATPase 5)
- SMARCB1 (SWI/SNF related BAF chromatin remodeling complex subunit B1)
- SMARCC1 (SWI/SNF related BAF chromatin remodeling complex subunit C1)
- SMARCC2 (SWI/SNF related BAF chromatin remodeling complex subunit C2)
- SMARCD1 (SWI/SNF related BAF chromatin remodeling complex subunit D1)
- SMARCD2 (SWI/SNF related BAF chromatin remodeling complex subunit D2)
- SMARCD3 (SWI/SNF related BAF chromatin remodeling complex subunit D3)
- SMARCE1 (SWI/SNF related BAF chromatin remodeling complex subunit E1)
- SMG9 (SMG9 nonsense mediated mRNA decay factor)
- SOX10 (SRY-box transcription factor 10)
- SRF (serum response factor)
- SS18 (SS18 subunit of BAF chromatin remodeling complex)
- SSX1 (SSX family member 1)
- SSX2B (SSX family member 2B)
- TBX20 (T-box transcription factor 20)
- TNF (tumor necrosis factor)
- TNFRSF1B (TNF receptor superfamily member 1B)
- TOPBP1 (DNA topoisomerase II binding protein 1)
- TP53 (tumor protein p53)
- UBAP1 (ubiquitin associated protein 1)
- UNK (unk zinc finger)
- VEGFA (vascular endothelial growth factor A)
- XRCC6 (X-ray repair cross complementing 6)
- ZNF185 (zinc finger protein 185 with LIM domain)
- ZNF804A (zinc finger protein 804A)
